Organism: Homo sapiens
Source: Orphanet rare diseases and associated genes

Associated genes (9):
- AXIN1 (axin 1): disease-causing somatic mutation(s), PMID:10700176
- CASP8 (caspase 8): disease-causing somatic mutation(s), PMID:15531912
- CTNNB1 (catenin beta 1): candidate gene tested, (not yet assessed) PMID:10435629
- EGF (epidermal growth factor): major susceptibility factor, PMID:21440548
- PDGFRL (platelet derived growth factor receptor like): candidate gene tested, (not yet assessed) PMID:7898930 PMID:12653892
- PIK3CA (phosphatidylinositol-4,5-bisphosphate 3-kinase catalytic subunit alpha): disease-causing somatic mutation(s), PMID:15608678
- TP53 (tumor protein p53): candidate gene tested, (not yet assessed) PMID:8191284
- TSC1 (TSC complex subunit 1): candidate gene tested, PMID:27974549
- TSC2 (TSC complex subunit 2): candidate gene tested, PMID:27974549

Disease: Adult hepatocellular carcinoma
A rare carcinoma of the liver characterized by one to several or many nodules occurring anywhere within the liver, composed of neoplastic epithelial cells with hepatocellular differentiation. The vast majority of tumors are associated with chronic liver disease (such as hepatitis B or C, or steatohepatitis) or exposure to a variety of exogenous agents. Patients may present with signs and symptoms related to the tumor, as well as to the underlying condition. Common manifestations include right upper quadrant abdominal pain, weight loss, hepatosplenomegaly, jaundice, and ascites. Symptomatic tumors generally have poor prognosis.
Identifier: ORPHA:210159
Parent terms: is a Hepatocellular carcinoma
